Organism: Homo sapiens
Source: MSigDB 2026.2.Hs, Human Phenotype Ontology

Members (9):
AK2, FLT3LG, RC3H1, IRF8, RAC2, WAS, GATA2, CARD11, PIK3CG

Gene list: HP_DECREASED_TOTAL_MONOCYTE_COUNT
Decreased total monocyte count. Abnormal decrease of absolute number of monocytes in the blood, per microlitre, compared to a reference range for a given sex and age-group. [https://orcid.org/0000-0002-0736-9199]
Exact source: HP:0012312
